# PTK7 (protein tyrosine kinase 7 (inactive))

Organism: Homo sapiens
Source: KEA3, STRING library
Content: functional partners from STRING

Associated proteins (1994):
A1BG, A1BG-AS1, ABI1, ABI2, ABI3, ABTB1, ACACA, ACACB, ACAT2, ACTA1, ACTA2, ACTB, ACTBL2, ACTC1, ACTG1, ACTG2, ACTL10, ACTL6A, ACTL6B, ACTL7A, ACTL7B, ACTL8, ACTL9, ACTN1, ACTN2,
ACTN3, ACTN4, ACTR10, ACTR1A, ACTR1B, ACTR2, ACTR3, ACTR3B, ACTR3C, ACTR8, ACTRT1, ACTRT2, ACTRT3, ADA2, ADAM12, ADAM17, ADAM19, ADAM2, ADAM28, ADAM33, ADAMTS6, ADAR, ADGRA1, ADGRA2, ADGRA3,
ADNP, AFAP1, AFG2A, AFG2B, AGRN, AHNAK, AJUBA, AKT1, ALB, ALG1, ALG11, ALG1L1P, ALG1L2, ALG2, ALK, ALMS1, AMH, ANGPTL4, ANK1, ANK2, ANK3, ANKAR, ANKDD1A, ANKDD1B, ANKEF1,
ANKFY1, ANKHD1, ANKLE1, ANKMY2, ANKRA2, ANKRD1, ANKRD10, ANKRD16, ANKRD17, ANKRD18A, ANKRD18B, ANKRD2, ANKRD20A1, ANKRD20A2P, ANKRD20A3P, ANKRD20A4P, ANKRD22, ANKRD23, ANKRD24, ANKRD26, ANKRD27, ANKRD28, ANKRD29, ANKRD30A, ANKRD30B,
ANKRD30BL, ANKRD35, ANKRD36, ANKRD36B, ANKRD36C, ANKRD37, ANKRD39, ANKRD42, ANKRD44, ANKRD46, ANKRD49, ANKRD50, ANKRD52, ANKRD53, ANKRD54, ANKRD55, ANKRD6, ANKRD60, ANKRD61, ANKRD62, ANKRD63, ANKRD65, ANKRD66, ANKRD7, ANKRD9,
ANKS1A, ANKS1B, ANKS3, ANKS4B, ANKS6, ANPEP, AP1B1, AP3D1, APC, APC2, ARF1, ARF3, ARF4, ARF5, ARF6, ARFRP1, ARHGAP35, ARHGEF16, ARHGEF19, ARHGEF25, ARHGEF4, ARIH2, ARL1, ARL10, ARL11,
ARL13B, ARL14, ARL15, ARL16, ARL17A, ARL17B, ARL3, ARL4A, ARL4C, ARL4D, ARL5A, ARL5B, ARL5C, ARL6, ARL8A, ARL8B, ARL9, ASB1, ASB10, ASB11, ASB12, ASB13, ASB14, ASB15, ASB16,
ASB18, ASB2, ASB3, ASB4, ASB5, ASB6, ASB7, ASB8, ASB9, ASIC1, ASMTL, ASPM, ASPN, ASZ1, ATAD2B, ATOH1, ATP1B4, ATP6V1B1, ATP6V1B2, ATP7A, ATP7B, ATR, ATXN2, ATXN2L, AXIN1,
AXIN2, AXL, AZGP1, AZI2, BACE2, BAIAP2L1, BARD1, BAZ1A, BAZ1B, BAZ2A, BAZ2B, BBS1, BBS2, BCL3, BDNF, BGN, BICC1, BIRC2, BIRC3, BIRC6, BMP10, BMP15, BMP2, BMP3, BMP4,
BMP5, BMP6, BMP7, BMP8A, BMP8B, BPTF, BRD2, BRD3, BRD4, BRD8, BRDT, BTBD18, BTNL8, BTRC, BUB1, BUB1B, BUB1B-PAK6, CACNA1A, CALM1, CALM2, CALM3, CAMK1, CAMK1D, CAMK1G, CAMK2A,
CAMK4, CAMKV, CAP1, CAP2, CAPN12, CAPS, CAPS2, CAPSL, CARD10, CARD11, CARD14, CASK, CASKIN1, CASKIN2, CASP10, CBL, CBLB, CBLC, CBX2, CCBE1, CCDC144A, CCIN, CCK, CCKAR, CCKBR,
CCL28, CCN1, CCN4, CCND1, CCNE1, CD180, CD19, CD38, CD4, CD44, CD59, CD69, CD72, CDC14A, CDC14B, CDC34, CDC42, CDH1, CDH11, CDH17, CDH2, CDH8, CDHR4, CDK14, CDK5,
CDK5R1, CDK5R2, CDK5RAP2, CDK6, CDKN2A, CDKN2B, CDKN2C, CDKN2D, CDKN3, CDNF, CEBPZ, CECR2, CELSR1, CELSR2, CELSR3, CENPE, CEP43, CEP97, CERS1, CFL1, CFL2, CHAD, CHADL, CHD8, CHKA,
CHKB, CHMP3, CHORDC1, CHP1, CHP2, CHRD, CIB1, CIB2, CIB4, CIT, CLDN14, CLEC18A, CLEC18B, CLEC18C, CLEC2B, CLEC2L, CLEC3B, CLIC5, CLIP4, CLMN, CLNK, CNN3, CNOT1, CNTRL, COBL,
COL12A1, COL13A1, COL14A1, COL15A1, COL16A1, COL18A1, COL1A1, COL1A2, COL22A1, COL28A1, COL2A1, COL3A1, COL4A1, COL4A2, COL4A5, COL4A6, COL5A1, COL5A2, COL6A1, COL6A2, COL6A3, COL7A1, COQ10A, COQ10B, CORIN,
COX7A1, CPLANE2, CPN2, CRABP2, CREBBP, CRH, CRIP1, CRIP2, CRIP3, CRK, CRKL, CSF1R, CSNK1E, CSNK2B, CSPG4, CSPG5, CSRP1, CSRP2, CSRP3, CTDNEP1, CTDP1, CTDSP1, CTDSP2, CTDSPL, CTDSPL2,
CTF1, CTHRC1, CTNNB1, CTNND1, CTTNBP2, CYLD, CYTIP, DAAM1, DAAM2, DACT1, DAPK1, DAPK2, DAPK3, DCHS1, DCHS2, DCLK1, DCLK2, DCLK3, DCN, DCPH1, DDR1, DDR2, DEFB130A, DERL1, DERL2,
DERL3, DIAPH1, DIRAS1, DIRAS2, DIRAS3, DIS3, DKK1, DKK3, DLG1, DLG2, DLG3, DLG4, DLG5, DLL1, DLL3, DLL4, DMC1, DMD, DNAAF1, DNAAF11, DNAH8, DNAJC10, DNAJC27, DNAJC6, DNAL1,
DNMBP, DOK1, DOK2, DOK3, DOK4, DOK5, DOK6, DOK7, DRC3, DRC5, DRP2, DSCAM, DSCAML1, DSG2, DSP, DST, DSTN, DUSP1, DUSP10, DUSP12, DUSP13B, DUSP14, DUSP15, DUSP16, DUSP18,
DUSP19, DUSP2, DUSP21, DUSP22, DUSP23, DUSP26, DUSP28, DUSP29, DUSP3, DUSP4, DUSP5, DUSP6, DUSP7, DUSP8, DUSP9, DVL1, DVL2, DVL3, DYNC2H1, DYNLL2, DYNLT1, DYNLT3, DYRK1B, DYTN, E2F1,
E2F2, E2F3, E2F4, E2F5, E2F6, E2F7, ECM2, EDNRA, EEA1, EEF2, EFHB, EFNA1, EFNA2, EFNA3, EFNA4, EFNA5, EFNB1, EFNB2, EFNB3, EGF, EGFLAM, EGFR, EHBP1, EHBP1L1, EHD4,
EHMT1, EHMT2, EIF4G1, EIF4G2, EIF4G3, ENAH, ENC1, ENO1, ENO2, ENO3, ENO4, EP300, EPCAM, EPHA1, EPHA2, EPHA4, EPHB2, EPHB3, EPHB4, EPHB6, EPM2A, EPPK1, EPS8, EPS8L2, EPYC,
ERAS, ERBB2, ERBB3, ERBB4, ERBIN, ERLEC1, ERO1A, ESPN, ESPNL, ETNK1, ETNK2, EVPL, EVPLL, EYS, F11R, FAM174C, FANK1, FAT1, FAT2, FAT3, FAT4, FAU, FBLIM1, FBLN1, FBN1,
FBN2, FBXW11, FEM1A, FEM1B, FEM1C, FERMT1, FERMT2, FGF1, FGF20, FGFR1, FGFR2, FGFR3, FGFR4, FGFRL1, FHDC1, FKBP10, FKBP11, FKBP14, FKBP15, FKBP1A, FKBP1B, FKBP1C, FKBP2, FKBP3, FKBP4,
FKBP5, FKBP6, FKBP7, FKBP8, FKBP9, FLII, FLNA, FLNB, FLNC, FLRT1, FLRT3, FLT1, FLT3, FLT4, FMN1, FMN2, FMNL1, FMOD, FN1, FNDC3A, FNDC3B, FNTA, FOLH1, FOLR1, FOS,
FOXA2, FOXI2, FOXM1, FOXN2, FRAS1, FRAT1, FRAT2, FREM2, FRMPD2, FRS2, FRS3, FRZB, FSTL1, FUZ, FZD1, FZD10, FZD2, FZD3, FZD4, FZD5, FZD6, FZD7, FZD8, FZD9, GABPB1,
GABPB2, GABRG2, GABRR3, GAK, GAN, GAPDH, GAPVD1, GART, GAS2, GAS2L1, GAS2L2, GAS2L3, GAS7, GAST, GATA6, GCAT, GCG, GDF1, GDF10, GDF11, GDF15, GDF2, GDF3, GDF5, GDF6,
GDF7, GDF9, GEM, GIT1, GIT2, GLI2, GLI3, GLO1, GOPC, GP1BA, GP1BB, GP5, GP9, GPCPD1, GPD2, GPN2, GRAP, GRAP2, GRAPL, GRB2, GRHL3, GRID2IP, GRIP1, GRIP2, GRP,
GSK3A, GSK3B, GUCA1B, GUCA1C, GUK1, GYS1, GYS2, HACE1, HBEGF, HCN3, HELZ2, HGS, HIVEP1, HMCN2, HNF4A, HRAS, HSP90AA1, HSP90AB1, HSP90B1, HSPBP1, HSPG2, HTR1A, HTR7, HUNK, IFT88,
IGDCC3, IGF1, IGF1R, IGF2, IGFALS, IGFBP7, IGFN1, IGHV3-11, IGHV3-15, IGHV3-43D, IGHV4-38-2, IGLL5, IGLON5, IGSF1, IGSF10, IGSF22, IGSF9, IGSF9B, IL16, ILK, ILKAP, INF2, INHA, INHBA, INHBB,
INHBC, INHBE, INPP5B, INPP5D, INPP5E, INPP5J, INPP5K, INPPL1, INS, INS-IGF2, INSR, INSRR, INTS4, INVS, IQCB1, IQGAP1, IQSEC1, IQSEC2, IRS1, IRS2, IRS4, ISLR, ISLR2, ITGA2, ITGA3,
ITGA4, ITGA6, ITGA9, ITGAE, ITGAV, ITGB1BP2, ITGB5, ITSN1, ITSN2, IVNS1ABP, JAG1, JAG2, JRKL, JUP, KANK1, KANK2, KANK3, KANK4, KAT2A, KAT2B, KBTBD12, KBTBD2, KBTBD3, KBTBD4, KBTBD8,
KDM6A, KDM6B, KDR, KEAP1, KERA, KIAA1614, KIDINS220, KIF11, KIF12, KIF13A, KIF13B, KIF14, KIF15, KIF16B, KIF17, KIF18A, KIF18B, KIF19, KIF1A, KIF1B, KIF1C, KIF20A, KIF20B, KIF21A, KIF21B,
KIF22, KIF23, KIF24, KIF25, KIF26A, KIF26B, KIF27, KIF2A, KIF2B, KIF2C, KIF3A, KIF3B, KIF3C, KIF4A, KIF4B, KIF5A, KIF5B, KIF5C, KIF6, KIF7, KIF9, KIFC1, KIFC2, KIFC3, KIRREL1,
KIRREL2, KIRREL3, KIT, KLHDC10, KLHDC2, KLHL1, KLHL10, KLHL12, KLHL13, KLHL14, KLHL15, KLHL17, KLHL18, KLHL2, KLHL20, KLHL21, KLHL22, KLHL23, KLHL24, KLHL25, KLHL26, KLHL27, KLHL28, KLHL29, KLHL3,
KLHL30, KLHL31, KLHL34, KLHL35, KLHL36, KLHL38, KLHL4, KLHL40, KLHL41, KLHL5, KLHL6, KLHL7, KLHL8, KLHL9, KLRG1, KLRG2, KRAS, KSR1, LAMA5, LAMB1, LAMB2, LAMC1, LBX1, LCP1, LEFTY1,
LEFTY2, LENG8, LGALS1, LGR4, LGR5, LGR6, LILRA1, LILRA2, LILRA4, LILRA6, LILRB1, LILRB2, LILRB3, LILRB5, LIMA1, LIMD2, LIMS1, LIMS2, LIMS3, LIMS4, LINGO1, LINGO2, LINGO3, LINGO4, LMBR1,
LMNA, LMO7, LMTK3, LNX1, LNX2, LOC102724560, LONRF2, LPP, LRCH1, LRCH2, LRCH3, LRCH4, LRFN1, LRFN2, LRFN3, LRFN4, LRFN5, LRG1, LRGUK, LRIG1, LRIG2, LRIG3, LRIT1, LRIT2, LRIT3,
LRMDA, LRP5, LRP6, LRR1, LRRC1, LRRC10, LRRC10B, LRRC15, LRRC17, LRRC18, LRRC19, LRRC2, LRRC20, LRRC23, LRRC24, LRRC26, LRRC28, LRRC3, LRRC30, LRRC32, LRRC37A, LRRC37A2, LRRC37A3, LRRC38, LRRC39,
LRRC3B, LRRC3C, LRRC4, LRRC40, LRRC43, LRRC46, LRRC49, LRRC4B, LRRC4C, LRRC52, LRRC53, LRRC55, LRRC56, LRRC57, LRRC58, LRRC59, LRRC61, LRRC63, LRRC66, LRRC69, LRRC7, LRRC70, LRRC8A, LRRC8B, LRRC8C,
LRRC8D, LRRC8E, LRRC9, LRRCC1, LRRD1, LRRIQ1, LRRIQ3, LRRIQ4, LRRK1, LRRK2, LRRN1, LRRN2, LRRN3, LRRN4, LRRTM1, LRRTM2, LRRTM3, LRRTM4, LRSAM1, LRTM1, LRTM2, LRWD1, LSAMP, LTA, LTB,
LTBP1, LTK, LUM, MACF1, MAD1L1, MAGI3, MAP2K1, MAP2K2, MAP2K4, MAP2K5, MAP3K15, MAP3K5, MAP3K6, MAPK1, MAPK11, MAPK12, MAPK13, MAPK14, MAPK15, MAPK3, MAPK4, MAPK6, MAPK7, MAPK8, MAPKAPK2,
MAPKAPK3, MAPKAPK5, MARCKS, MAST1, MCM2, MCM3, MCM4, MCM5, MCM7, MDFI, MED13L, MEF2A, MEF2B, MEF2C, MEF2D, MEGF11, MEGF8, MEIS3, MELK, MEOX1, MET, MFHAS1, MFSD1, MIB1, MIB2,
MICAL1, MICAL2, MICAL3, MICALL1, MICALL2, MKKS, MLLT11, MMP14, MMP9, MPDZ, MPHOSPH8, MPI, MPP1, MPP2, MPP3, MPP4, MPP7, MRAS, MRC2, MRPL16, MSI2, MST1R, MSTN, MTPN, MUC1,
MUSK, MXRA5, MYC, MYH1, MYH10, MYH11, MYH13, MYH14, MYH15, MYH2, MYH3, MYH4, MYH6, MYH7, MYH7B, MYH8, MYH9, MYL1, MYL10, MYL11, MYL12A, MYL12B, MYL2, MYL3, MYL4,
MYL5, MYL6, MYL6B, MYL7, MYL9, MYLK, MYLK2, MYLK3, MYLK4, MYO10, MYO15A, MYO16, MYO18A, MYO18B, MYO19, MYO1A, MYO1B, MYO1C, MYO1D, MYO1E, MYO1F, MYO1G, MYO1H, MYO3A, MYO3B,
MYO5A, MYO5B, MYO5C, MYO6, MYO7A, MYO7B, MYO9A, MYO9B, MYOM1, MYSM1, N4BP2L1, NAAA, NAP1L1, NAP1L2, NAP1L3, NAP1L4, NAP1L5, NAP1L6P, NCAM1, NCAM2, NCKAP1, NCKAP1L, NCSTN, NDP, NEGR1,
NEK8, NEO1, NES, NEUROG1, NFKB1, NFKB2, NFKBIA, NFKBIB, NFKBID, NFKBIE, NFKBIZ, NFYB, NGF, NHERF1, NHERF2, NHERF4, NID2, NIM1K, NIPBL, NISCH, NKD1, NKPD1, NLE1, NLK, NLRP11,
NME8, NODAL, NOL7, NOTCH1, NOTCH2NLA, NOTCH3, NOTUM, NPEPPS, NPS, NPSR1, NPY, NPY1R, NRARP, NRAS, NRROS, NSF, NTF3, NTF4, NTM, NTN4, NTNG1, NTRK1, NTRK3, NTS, NTSR1,
NTSR2, NUB1, NUCLEOLIN, NUDT12, NUMB, NUMBL, NYX, OAT, OBSCN, OBSL1, OCRL, OGN, OGT, OMD, OMG, OPCML, OPRL1, OPRM1, OPTC, OS9, OTOA, OTUD5, PAF1, PAG1, PAIP1,
PAK1, PAK2, PAK3, PAK4, PAK5, PALS1, PALS2, PAN3, PAPLN, PARD3, PARD3B, PARD6A, PARD6B, PARD6G, PARVA, PASK, PATJ, PAX1, PBRM1, PCDH11X, PCDH7, PCDHA1, PCDHB3, PCSK9, PDGFRA,
PDGFRB, PDGFRL, PDIK1L, PDLIM4, PDLIM7, PDP1, PDP2, PDPK1, PDXK, PDZD11, PDZD2, PDZD7, PDZK1, PDZRN3, PECAM1, PELP1, PEX12, PGGT1B, PHLPP2, PI4KB, PIDD1, PIGA, PIK3C2A, PIK3C2B, PIK3C2G,
PIK3C3, PIK3CA, PIK3CG, PIK3R1, PIK3R2, PIK3R3, PILRA, PIM1, PIM2, PIM3, PKHD1L1, PKLR, PKM, PKP3, PLA2G4A, PLCB1, PLCB2, PLCB3, PLCB4, PLCD1, PLCD3, PLCD4, PLCE1, PLCG1, PLCG2,
PLCH1, PLCH2, PLCL1, PLCL2, PLCZ1, PLEC, PLEKHG4, PLEKHG4B, PLEKHH3, PLGLB2, PLK1, PLS1, PLS3, PLXNA1, PLXNA2, PLXNA3, PLXNA4, PLXNB1, PLXNB2, PLXNB3, PLXNC1, PLXND1, PNCK, PNOC, PODN,
PODNL1, PODXL, POMC, PORCN, POTEB2, POTEC, POTED, POTEE, POTEF, POTEG, POTEH, POTEI, POTEJ, POTEM, POU2F3, PP2D1, PPARD, PPEF1, PPEF2, PPFIBP1, PPIC, PPL, PPM1A, PPM1B, PPM1D,
PPM1E, PPM1F, PPM1G, PPM1K, PPM1L, PPM1N, PPP1CA, PPP1CB, PPP1CC, PPP1R12A, PPP1R12B, PPP1R12C, PPP1R16A, PPP1R16B, PPP1R18, PPP1R27, PPP1R7, PPP2CA, PPP2CB, PPP2R3A, PPP2R3B, PPP2R3C, PPP2R5A, PPP2R5B, PPP2R5C,
PPP2R5D, PPP2R5E, PPP3CA, PPP3CB, PPP3CC, PPP3R1, PPP3R2, PPP4C, PPP5C, PPP5D1P, PPP6C, PPTC7, PPY, PRDM10, PRELP, PRICKLE1, PRICKLE2, PRICKLE3, PRICKLE4, PRKAA1, PRKAA2, PRKAB1, PRKAB2, PRKACB, PRL,
PROX2, PRSS8, PSEN1, PSEN2, PSKH1, PSKH2, PSMB11, PSMC2, PSMD10, PSTK, PTEN, PTGFRN, PTK2, PTK2B, PTPDC1, PTPN1, PTPN11, PTPN12, PTPN13, PTPN14, PTPN18, PTPN2, PTPN20, PTPN21, PTPN22,
PTPN23, PTPN3, PTPN4, PTPN5, PTPN6, PTPN7, PTPN9, PTPRA, PTPRB, PTPRC, PTPRD, PTPRE, PTPRF, PTPRG, PTPRH, PTPRJ, PTPRK, PTPRM, PTPRN, PTPRN2, PTPRO, PTPRQ, PTPRR, PTPRS, PTPRT,
PTPRU, PTPRZ1, PXDN, PXN, QRICH1, RAB11A, RAB11B, RAB12, RAB14, RAB25, RAB2A, RAB2B, RAB39A, RAB39B, RAB42, RAB4A, RAB4B, RAB6C, RABGEF1, RABL2A, RABL2B, RAC1, RAC2, RAC3, RACK1,
RAD51, RAD51B, RAD51C, RAD51D, RADIL, RAI14, RALA, RALB, RALGPS1, RALGPS2, RAP1A, RAP1B, RAP2A, RAP2B, RAP2C, RAPGEF1, RARG, RASD1, RASD2, RASGEF1B, RASGRF1, RASGRF2, RASGRP1, RASGRP2, RASGRP3,
RASGRP4, RASIP1, RASL10A, RASL10B, RASL11A, RASL11B, RASL12, RB1, RBL1, RBL2, RBM15, RBM15B, RBPJL, RCAN2, REM1, REM2, RERG, RERGL, RESP18, RET, RFXANK, RGS1, RGS10, RGS11, RGS12,
RGS13, RGS14, RGS16, RGS17, RGS18, RGS19, RGS2, RGS20, RGS21, RGS3, RGS4, RGS5, RGS6, RGS7, RGS8, RGS9, RHBDF1, RHBDL3, RHEB, RHEBL1, RHOA, RHOB, RHOBTB1, RHOBTB2, RHOBTB3,
RHOC, RHOD, RHOF, RHOG, RHOH, RHOJ, RHOQ, RHOT1, RHOT2, RHOU, RHOV, RIPK4, RIPPLY1, RIT1, RIT2, RNASE10, RNASEL, RND1, RND2, RND3, RNF216, RNF31, RNF43, ROBO1, ROCK2,
ROR1, ROR2, RORA, ROS1, RPL10, RPL10L, RRAD, RRAS, RRAS2, RSPH3, RSPO1, RSPO3, RSU1, RTN4R, RTN4RL1, RTN4RL2, RXFP1, RXFP2, RYK, SACM1L, SAMD5, SAMSN1, SASH1, SASH3, SCNN1A,
SCRIB, SDC4, SDK1, SDK2, SEC23A, SEC23B, SEC24A, SEC24B, SEC61B, SELL, SEMA3A, SEMA3B, SEMA3C, SEMA3D, SEMA3E, SEMA3F, SEMA3G, SEMA4A, SEMA4B, SEMA4C, SEMA4D, SEMA4F, SEMA4G, SEMA5A, SEMA5B,
SEMA6A, SEMA6B, SEMA6C, SEMA6D, SEMA7A, SERPINH1, SETMAR, SF3B5, SFN, SFRP1, SFRP2, SFRP4, SFRP5, SGCB, SGK3, SH2B3, SH2D1A, SH2D1B, SH3PXD2A, SH3PXD2B, SHANK1, SHANK2, SHC1, SHC2, SHC3,
SHC4, SHH, SHOC2, SHROOM2, SHROOM3, SIL1, SKP1, SLC11A1, SLC11A2, SLC2A1, SLC2A11, SLC2A14, SLC2A2, SLC2A3, SLC2A4, SLC2A5, SLC2A7, SLC2A9, SLC33A1, SLC33A2, SLC37A1, SLC37A2, SLC37A3, SLC37A4, SLC39A6,
SLC67A1, SLC6A4, SLF1, SLIT1, SLIT2, SLIT3, SMARCC1, SMARCC2, SMC1A, SMC1B, SMC2, SMC3, SMC4, SMC5, SMC6, SMO, SMTN, SMTNL1, SMTNL2, SMURF1, SMURF2, SNAI2, SNCAIP, SNED1, SNRPA1,
SNX27, SOBP, SOS1, SOS2, SOX4, SP6, SPECC1, SPECC1L, SPEG, SPEN, SPIN1, SPNS1, SPNS2, SPNS3, SPOP, SPOPL, SPTB, SPTBN1, SPTBN2, SPTBN4, SPTBN5, SQSTM1, SRC, SRF, SSH1,
SSH2, SSH3, SST, STARD9, STAT1, STAT2, STAT3, STAT4, STAT5A, STAT5B, STAT6, STIP1, STK11, STK17A, STK17B, STK32A, STK33, STK35, STK38, STK38L, STK40, STXBP3, STYK1, STYX, STYXL1,
STYXL2, SUFU, SUV39H1, SUV39H2, SVEP1, SYNE1, SYNE2, SYNJ1, SYNJ2, SYNJ2BP, TAB1, TAC1, TADA2A, TADA2B, TAF7, TAF7L, TAMALIN, TANC1, TANC2, TARM1, TBC1D32, TBKBP1, TBL1XR1, TCF7L2, TDRP,
TECTA, TEK, TESC, TFRC, TGFB1, TGFB1I1, TGFB2, TGFB3, TIAM1, TIAM2, TIE1, TIMELESS, TIMM50, TIMP1, TLR1, TLR10, TLR2, TLR3, TLR4, TLR5, TLR6, TLR7, TLR8, TLR9, TMC2,
TMEM132D, TMEM165, TMEM39B, TMEM79, TNF, TNFRSF1B, TNFRSF8, TNFSF15, TNK2, TNKS, TNKS2, TNRC18, TNS1, TNS2, TNS3, TNS4, TONSL, TOP2A, TP53RK, TPBG, TPBGL, TPH1, TPTE, TPTE2, TRAF7,
TRAK2, TRAP1, TRH, TRIB1, TRIB2, TRIB3, TRIL, TRIM23, TRIO, TRIP12, TRIP13, TRIP6, TRPA1, TRRAP, TSHR, TSKU, TSPO, TSSK1B, TSSK2, TSSK3, TSSK4, TSSK6, TTBK2, TTC22, TTC8,
TTK, TTLL5, TTN, TUBGCP2, TULP4, TWIST1, TWIST2, UACA, UAP1, UAP1L1, UBE2A, UBE2B, UBE2C, UBE2D1, UBE2D2, UBE2D3, UBE2D4, UBE2E1, UBE2E2, UBE2E3, UBE2G1, UBE2I, UBE2J1, UBE2K, UBE2L3,
UBE2L6, UBE2N, UBE2O, UBE2R2, UBE2S, UBE2T, UBE2U, UBE2W, UBE2Z, UBLCP1, UCHL1, UCHL3, UCK1, UCK2, UCKL1, UGP2, UHMK1, USH1C, USH1G, USH2A, USP32, UTRN, VANGL1, VANGL2, VASN,
VASP, VAV1, VAV2, VAV3, VCL, VCP, VEGFA, VEZT, VPREB1, VPS35, VRK2, VRK3, VWA1, VWCE, WAC, WAS, WASL, WDR38, WDR64, WDR87, WEE1, WEE2, WHRN, WLS, WNT1,
WNT10A, WNT10B, WNT11, WNT16, WNT2, WNT2B, WNT3, WNT3A, WNT4, WNT5A, WNT5B, WNT6, WNT7A, WNT7B, WNT8A, WNT8B, WNT9A, WNT9B, XIRP1, XIRP2, XRCC3, XRRA1, YAP1, YWHAB, YWHAE,
YWHAG, YWHAH, YWHAQ, YWHAZ, ZBTB14, ZFYVE1, ZFYVE19, ZNF114, ZNF184, ZNF483, ZNF525, ZNF589, ZNF618, ZNF622, ZNF66, ZNF732, ZNF878, ZNRF3, ZWINT
